Organism: Rattus norvegicus
Source: MSigDB C2, Enrichment Map gene sets
Note: members projected from human orthologs

Genes (17):
- Axin1 (axin 1)
- Csnk1a1 (casein kinase 1, alpha 1)
- Csnk1e (casein kinase 1, epsilon)
- Csnk1d (casein kinase 1, delta)
- Apc (APC regulator of WNT signaling pathway)
- Ctnnb1 (catenin beta 1)
- Gsk3a (glycogen synthase kinase 3 alpha)
- Dvl3 (dishevelled segment polarity protein 3)
- Gsk3b (glycogen synthase kinase 3 beta)
- Axin2 (axin 2)
- Sspo (SCO-spondin)
- Lrp6 (LDL receptor related protein 6)
- Fzd5 (frizzled class receptor 5)
- Dvl1 (dishevelled segment polarity protein 1)
- Cul1 (cullin 1)
- Skp1 (S-phase kinase-associated protein 1)
- Wnt3a (Wnt family member 3A)

Pathway: PID_BETA_CATENIN_DEG_PATHWAY
